# PMC4923650 F1

Organism: Homo sapiens
Source: Enrichr library PFOCR Pathways 2023
Set type: genes read from a pathway figure of a published paper
Resource: https://pfocr.wikipathways.org/

Genes (15):
BMPR2, CDH1, DACH1, EYA2, HMGA2, SIX1, SMAD1, SMAD2, SMAD3, SMAD4, SMAD5, SMAD7, TGFBR1, ZEB1, ZEB2

Study: PMC4923650
